Gene list: Neoplasms, Cystic, Mucinous, and Serous
Species: Homo sapiens
Database: Harmonizome dataset HuGE Navigator Gene-Phenotype Associations
Set type: phenotype
Association: gene-phenotype associations by automated GWAS curation
Measurement: genetic association by text-mining

Genes (16):
- BRCA1 (BRCA1 DNA repair associated)
- DCN (decorin)
- BRAF (B-Raf proto-oncogene, serine/threonine kinase)
- MLH1 (mutL homolog 1)
- GNAS (GNAS complex locus)
- TP53 (tumor protein p53)
- NRAS (NRAS proto-oncogene, GTPase)
- BRCA2 (BRCA2 DNA repair associated)
- AR (androgen receptor)
- CDKN2A (cyclin dependent kinase inhibitor 2A)
- POLB (DNA polymerase beta)
- FSHR (follicle stimulating hormone receptor)
- LUM (lumican)
- PGR (progesterone receptor)
- RNF43 (ring finger protein 43)
- KRAS (KRas proto-oncogene, GTPase)
